Organism: Homo sapiens
Source: CellMarker 2.0
Tissue: Salivary gland
Condition: normal

Marker genes (2):
- SDC1 (syndecan 1): reported as CD138; experiment (PMID 25177110, 35113815)
- IGKC (immunoglobulin kappa constant): experiment (PMID 33101705)

Cell type: Plasma cell, Salivary gland
Cell Ontology: CL:0000786
Papers: The histopathology of labial salivary glands in primary Sjogren's syndrome: focusing on follicular helper T cells in the inflammatory infiltrates. Mediators of inflammation 2014 (PMID 25177110) | The differential immune responses to COVID-22 in peripheral and lung revealed by single-cell RNA sequencing. Cell discovery 2020 (PMID 33101705) | Lysosomal exocytosis of HSP70 stimulates monocytic BMP6 expression in Sjögren's syndrome. The Journal of clinical investigation 2022 (PMID 35113815)
